Gene list: ACHN (part 1 of 2)
Species: Homo sapiens
Database: Harmonizome dataset BioGPS Cell Line Gene Expression Profiles
Set type: cell line
Association: gene-cell line associations by differential expression of gene across cell lines
Measurement: gene expression by microarray

High expression (726):
KCND1, RBMS2, ANO2, NTF3, CYRIA, LAMC2, NPY5R, CHRNB1, GFRA1, HHAT, SLC48A1, KIRREL1, UXS1, COLEC10, MT1M, PPP1R9A, GALNT14, RAB3B, CORO2B, FICD, RAPGEF3, ABCC9, DOCK4, TINAGL1, HAVCR1,
ABCA12, CLDN16, PADI3, MAP3K7CL, EPHB1, TNFAIP6, STAT4, PDZK1IP1, PTPN14, PRKCE, RRAD, SLC17A3, CRISPLD2, ACSM3, SMG6, SLC52A1, TLL2, ENO3, TAGLN3, CSF2, ADAMTS3, SLC6A12, BCO1, SRCAP, MICU1,
TP53BP2, CASP8, TNFAIP1, TM7SF3, GLS, PAX2, MKLN1, SCRN3, ISCU, DGKA, SIPA1L3, FAS, MEAK7, HNF1B, TIGAR, PLEKHB2, PRR13, RAB21, PTPN11, ADCY6, MGRN1, PARD3, ZDHHC7, PIP4K2C, DERA,
APBB1IP, DHCR24, SLC25A3, CRY1, PLCB4, ESYT1, GPX1, STAT6, CORO1C, COX6A1, OGFRL1, BICC1, PRKCI, LRRC61, MPZL1, LRRC8E, RARRES2, EPS8L2, OTUB2, HSPA12A, CNNM1, WNT5B, ADRB2, DENND3, KCNJ16,
ENTPD7, EPHA7, TNFSF13, KCNJ8, PAX8, NLRP3, SLC34A2, EDN2, TPK1, SLC3A1, PTPRD, PTPRJ, SLC35F6, GGTLC1, HOXA3, KCNK3, MYOG, PRODH, GGT1, KCNIP1, UGT2B28, P3H3, GIT2, SLC67A2, C12orf43,
IL18RAP, PPP4C, SPATA6L, CFLAR, FOXB1, CXCL2, RBM19, ELK3, BAIAP2, CLDN1, ADPRH, PAOX, CARD10, TGFA, ORC4, TRBC2, UBE3B, AP2B1, HYDIN, RGS20, RBKS, RAB29, ATP6V0C, TMBIM6, ARL2BP,
FDXR, WIPI2, AKR1B1, SPTBN1, PISD, ADORA1, HEBP1, TRIP12, MVP, POGLUT2, RASAL2, APAF1, GNS, CRK, ABTB2, STK32B, OGDHL, DHX58, NCALD, BATF3, TLR3, PDE2A, CDK18, FXYD2, NLRP1,
CCR4, PRR5, STMN3, FABP3, RGS5, ITGB6, KL, TM4SF4, GJC1, ETV6, HKDC1, PLEKHA6, IL32, APBA1, RHOB, GDE1, BCKDK, HSPB8, PHLDA3, RIPOR1, DRAM1, WASHC4, SEMA3C, ATP6V0D1, HCRT,
MLF2, TPCN1, CDK4, SMTN, HCFC1R1, FARP1, PRKAG2, CWC25, ARL1, USB1, SUSD6, NDUFA9, RAB35, TMED2, IPO8, UTRN, ANKLE2, NCOR2, GTF2IRD1, PLAU, SART3, ACLY, WWC1, GLYR1, CETN1,
SCYL2, PLVAP, USP2, LTBR, SQOR, PLTP, EGFR, KCTD2, SLC2A2, CYLD, CDK5, CCDC92, PRPH2, ERC1, COTL1, SLC4A4, CNDP2, FLG, HOXA1, AMDHD2, DOP1B, VAMP5, MAST4, CRYM, CAVIN2,
GAL3ST1, ACHE, PTGIS, RELN, AK5, NPY1R, PLLP, FOXE1, RHOF, SMARCAL1, NEUROG3, CDKN1A, CHST3, ANKRD2, MYO1B, GSTK1, KIFC3, MYL6B, TSLIG3A, ZFHX4, SPP1, TULP3, KIR2DS4, MLXIP, FHL2,
RNF10, PFDN5, CACNB3, GABRQ, ABCA3, ALDH9A1, PIP5K1A, CES2, EFCAB6, SCCPDH, ABRAXAS2, BAX, FLJ42627, PPP2R2D, CHPF2, ASTN2, GAS6, CYP19A1, CSF3R, CASP10, PGP, GALNT7, CAMKK2, LEPROT, RAD51B,
JAK1, LDHB, HIC1, NFKB2, FLII, DTX3, HTR1A, DZANK1, DTX2, MDM2, HECTD4, PML, VPS41, SLC17A5, SERPINA6, GLDC, RASAL1, DNALI1, ALOX5, HYAL1, SIGLEC15, CCR10, SP140L, ITGB2, NADSYN1,
ALDH4A1, PPARG, IL6, SLCO2A1, PLEK, PRSS8, DCAF17, WSCD1, SLC25A23, FAM149A, ADIPOR2, SCN2A, PPME1, PLEKHA8P1, RAD52, SEMA3F, STARD3, GLRX3, ZNF747, RAB11FIP1, DUSP11, MOCOS, TMEM106C, LYRM1, PARP3,
C2CD2, KATNB1, LYPLA2, SEMA4D, SPRING1, SERTAD2, DUSP1, TGFBRAP1, PLIN1, CDK10, DNAJC10, ARF3, LDB1, FRMPD1, INHBA, SYTL2, PGAM1, TUSC2, JPT2, XPNPEP2, CTDNEP1, BHMT, MRM1, ANXA7, AP4M1,
TRADD, COG4, TNFRSF12A, DDX18, SYNPO, M6PR, SAR1A, KLF6, H2BC13, LNPEP, PCNX1, GNB2, TSPAN12, KIAA0319L, MAPK11, CBX5, THOC6, ME3, CCND2, ADTRP, MAL, FOXL2, SP140, ARSA, PKP2,
THBS3, TSPAN1, FA2H, VPS33A, PFKFB2, FGF18, ADAP2, KIAA0513, KCNJ15, ARHGAP22, CYP3A5, ZBED2, HSPB2, LRP4, SOD3, LOC100505650, MOXD1, RBBP5, GPR173, CCDC181, SLC9A3, SNPH, COBLL1, CORO7, GSTO1,
TP53TG1, MGLL, L1CAM, ANTKMT, CLEC1A, ETS1, LTA4H, GDPD2, CLN3, TRIM38, GPR32, CRYZ, LIPA, LAPTM4A, SKAP2, LTK, GOLGA3, SMAD3, REG3A, GPS2, LRRC32, FBXW4, RAPSN, SPAG11A, ITFG1,
GHITM, DNAAF8, MET, MT1H, AACS, TP53I3, STAT1, DYNC1I2, LACTB2, SHC3, TGOLN2, DNAAF5, NMT1, MYO1E, AFF4, PEX13, OSBPL7, HMGA2, RPL41, PLSCR3, RAI1, RRP12, FERRY3, CAV2, SYNGR2,
SYT1, MGST3, PTPN3, CASD1, CRYAB, GSDME, FBLN5, ERP29, EIF4ENIF1, DCTN2, SLC7A4, MAPK8, PRKAA2, MCTP1, EVC, ALOX5AP, GPR176, CSDC2, NDRG4, CES3, MARCHF3, SLC25A28, ATP8A2, FSTL3, VNN2,
APOL6, RHBDF2, NPC1L1, GLS2, ZFP36L1, CRIP1, SEPTIN10, MT1E, WDFY3, SPTLC2, TARBP2, PITPNM1, IFT20, PFN1, ASPHD1, THY1, NCOR1, FTCD, NKAIN1, ADGRG3, SDC1, MAP4K3, CNOT1, ARPC1B, SIRPA,
XYLT2, ADM2, MORC4, ABLIM1, ARHGAP1, TBK1, CCDC90B, MPC2, DUX1, RUNX2, KAZN, RYBP, PRKCQ, PI4K2A, THSD4, ITIH1, NTAN1, PTPRT, METTL13, GLB1L, GNPTAB, SLC6A13, USP15, SMURF1, MAP3K12,
ST3GAL2, SRGAP2, HIF1AN, KLF11, ATOH1, TWF1, PPP1R12A, THBS1, LUZP4, EP400, RHBDF1, CSF2RA, FRMD4A, HYAL3, SLC26A2, PIGN, P2RX2, SLC16A4, LAG3, TCP11, SLFN12, CXCL1, LAMA3, TIMP4, SYNE1,
TOM1L2, ANGPTL4, SFT2D2, PYCARD, GCNT3, CHODL, BCL2L1, SP110, ALDH1A1, TMEM50A, PRDX3, POU3F3, IRGC, KLK5, NPBWR2, RRAS2, FOSL2, ATP10A, OGDH, FBXL2, TMEM51, PROP1, RPS6KA1, SPTBN5, P2RX4,
USP10, MED21, POM121L2, DAZAP2, MT1HL1, HS1BP3, CRIP2, TBC1D2, CXCL8, ACADVL, DNAI4, MYH9, VPS35, N4BP1, UBFD1, MRPS33, CCDC93, MPV17, S100A13, AHNAK2, KLF15, BAIAP3, LRRC20, SRSF9, KCNMA1,
IGFBP6, TUBA1B, PBLD, TBKBP1, ITGB3, ACTR1A, FOXL1, SSTR3, MDH1, SLC38A12, TRIAP1, VAC14, HIVEP1, NAV3, TRIM8, QPRT, KLHL36, CD40, ANK2, GNB5, MGMT, SLC1A1, PSG3, EXOC7, RCC1L,
IPO9, BABAM2, SPCS3, MR1, SLC4A2, TRAPPC2L, MAPKAPK2, RPS26, DUSP14, MRPS7, S100A11, COPS7A, MAPK7, FGD6, MOB1A, NACAD, F2RL1, PGAP6, UNC119, CYBA, VPS26A, ZNF84, LAMTOR2, HOXA4, S100A10,
DCPH1, SEMA3E, FNDC4, SKAP1, FBXL15, DOCK2, NXN, RAB11FIP5, ATP5F1B, SGCE, ORMDL2, MS4A5, MAPK13, CAPN2, NGB, CREBL2, GET3, GFPT1, ENPEP, NCOA4, EBI3, DDN, ALPK3, PPFIBP1, CASK,
DENND5B, RBPJL, OPTN, ZNF507, C3orf52, GABRA4, RMND1, PKD2, RETSAT, PCBD1, RABEP2, SAMHD1, ITPR2, SINHCAF, CYB5R1, RAP1B, ITGA3, RNF40, ZNF277, CDX1, SIN3B, SORBS3, SUGCT, KRT85, TAX1BP3,
GLI2

Low expression (2831):
GBX1, MYO15B, PLAC1, SMAD5-AS1, BTNL8, KRT4, C5AR2, OR2B6, IL36G, PARP11, DCAF16, H2AC18, SCTR, HPSE2, CCDC87, KCNMB1, MAS1, GRM3, IFNA21, TFF2, PLA2G5, WT1-AS, H3C2, PLCB2, DISC1,
HPGDS, MYBPC2, PRODH2, KCNJ1, CCAR2, GPR4, MAN1C1, PRR34, CDKN2A-AS1, CLXN, DIAPH2-AS1, FOXD2, ADAM22, TLR5, EDA, RFXAP, FGF9, PHOX2A, CA6, REG1A, MYO7B, OLFM1, JARID2, SCGB1D2, SNHG20,
NPFFR1, SPINK2, CD14, TEX14, CAPN3, CCR9, CMA1, SLC6A3, CHAD, VSX1, TAS2R14, GUCY1A2, RPA4, ANXA10, LINC01565, ZNF362, USP4, PEX11A, OPLAH, GSTA1, SYNGR4, SCGB2A1, AP4S1, DBR1, LMO1,
ACYP1, DACH1, POPDC2, DRD2, SENP5, MYO3A, GABRA1, SLC17A4, MBL2, PAX4, AIM2, DBF4B, MMP9, SRPK3, NFE2, MYH3, PAEP, GNL2, CNTN5, CD1C, PCDHGB6, POU4F3, SARDH, ADAM29, GUCA1B,
PCDHGA3, GLRA2, PURG, AURKC, SIX6, CYP2B6, KRT35, AOC2, NXF3, EFCC1, GRM1, APOC4, MMP3, PYY, NIPSNAP3B, ACP5, WDR33, PBRM1, APOB, ZNF324, CARD9, FGF8, TCP10L, PRAMEF11, TRPV1,
PPP2R3B, VTCN1, RPL3L, CADPS, OLAH, ABCG5, NANOG, ADAMTS9, INHBE, ZKSCAN4, CEACAM4, VAV1, PLG, PRKY, KRTAP9-9, FAT2, UGT2B15, SPRR1B, SIDT1, PCDHA9, RYR2, FMO2, SYK, SOX3, TPTE,
MAML1, COMP, F2RL3, SEPTIN4, VENTXP1, SYN2, CHIA, SPRYD7, TRDN, TPSD1, HTR2B, MUSK, TENM1, MTCL2, PKLR, KRT23, SV2C, LEFTY2, SLC6A5, CXCL13, ST6GALNAC5, ALDH8A1, ZBED8, APLNR, TAS2R1,
GRM8, PDZRN4, CMTR1, CEACAM5, SPATA31F2P, NRAP, ATG12, PCDHGA11, FAABTP, PAK1, MGAT4A, IL4, NTN1, PDK3, CPNE1, ACTL8, IL11, PPP2R5C, BLNK, MICOS10P1, BAGE, TGM1, LINC00588, ZNF549, CT55,
TAF11, STAB1, GABRB3, DLX4, ARSF, GBA3, OR7A5, PBOV1, NUDT18, MLLT3, CARF, ISL1, ARHGAP4, ZNF695, ERC2, RPH3A, OR2F1, TFF1, RHCG, GCK, ZNF471, PREX2, ZNF235, ODAD2, FBXW4P1,
TRPC7, ZNF180, CACNG4, S100A8, NPR3, FXYD7, SPAG11B, HCLS1, REC8, PAX3, SCGB1A1, MAGI1, PCDHGA8, CST1, PPP4R3B, NEIL1, RAB40AL, FCGR2B, GID8, EMSY, ST18, KRT33A, MYT1L, PTPRN2, ANGPTL2,
PRDM13, HOXD3, AKAP5, LRRC75B, OR10H2, ACP3, PRKAR2A, SERPINF1, SCN1B, SERPINB3, TMPRSS11E, TSPAN7, ZFP64, VASH1, TUBAL3, H1-5, MS4A4A, NSUN6, RLN1, MARCHF1, ZNF385D, SCAND2P, FCGR1BP, MLLT1, FLJ20712,
CCL5, CDH17, BAHCC1, DENND4A, TTTY14, PGR, HAS2, ATAD2B, UTF1, ALOX15, PTPRS, SPTSSA, ZNF701, RCN2, NR3C2, NR2E1, PACRG, B3GALT5, HCRTR1, GLCE, ZBTB35, PTGDR, PHF2, CYP26A1, ACSM1,
CFHR5, CYP4B1, RASSF8, CRACDL, CCZ1B, RTN1, HOXD13, PRND, HTN3, PPIP5K1, DGCR6L, ALOX12, CYSLTR1, ZNF544, POU3F4, IMPG2, GNRHR, BICRA, HOXC11, PNLIPRP2, WNT16, PTENP1, CD37, SKI, XCL1,
HTR5A, CRHBP, LIPF, ZNF41, HOXA2, ZNF250, UPB1, SERPING1, ISG20, CCR7, PVT1, LOC100127972, MTMR7, FGF20, NRXN3, LOC441204, CSN1S1, CNR1, CST7, COQ8B, FSCN2, OR7A10, ZNF407, OR7E87P, CCR8,
HLF, GOLGA2P5, ARHGEF38, ZBTB6, NAIP, SYNDIG1, NRDE2, CA5A, TMEM176B, CYP4F8, SLC12A3, KIAA0509, MZF1, SLC22A8, TIMM50, KIF16B, ANO3, KRTAP4-7, SLC4A8, MTUS2, TECTA, DUSP21, TFDP3, RFPL3S, GAGE1,
MYOM1, ZNF536, TP73, CEP131, POMC, FBXO40, STON1, KLK6, LINC00115, KLHL35, DIP2A, TDRD3, PTPN2, PDE6G, APOBEC1, CLEC5A, DELEC1, TREH, HTR1B, SLC22A17, SLCO5A1, HPD, KPLCE, SH3GL2, GP1BB,
ZNF132, CDH12, ABCD2, AGXT, CLCA4, ADH6, LIN7A, CST8, FGG, GNG7, CCDC81, GPR37L1, RIMBP2, ZNF771, SNCB, KLRB1, SOX30, LOC646934, DBP, COLEC11, IFNAR1, PTN, APOC2, PGC, BBOX1,
CRLF2, IL21, ZNF7, BNC1, GPR88, CACNA1S, GDNF, GK3, ATP9A, JHY, ZNF343, KRT6A, SLC7A7, KLRD1, MYEF2, COL11A1, EYA4, OR7E24, CAMK1D, OR12D2, LCE2B, ZC2HC1C, WNT8B, PROM1, ZNF44,
NLRP2, ZNF74, HTR7P1, ZCWPW1, GIPC2, LINC01558, SCN5A, CDK5R2, ST8SIA3, LINC00339, CHRM3, NMRK2, DBH, CLDN8, CATR1, BDKRB1, ZFPM2, MAPKAPK5-AS1, ACADL, ZNF232, NHLH2, IQSEC2, GPR35, LCOR, DPY19L1P1,
ID2B, PDHA2, NUDT11, TBCCD1, PRSS12, SH2D1A, MMP10, TBCC, IL3, KIF3A, CCL13, AGO4, ZBTB16, IMPG1, LILRA3, SCAPER, AP3B2, MYCL, NAP1L2, PKDREJ, IL22, RNF139, CFAP44, EFNA2, SLC2A5,
ZNF770, TEX41, LINC00260, ZNF682, ZNF10, PLPPR4, ARHGDIG, GPR18, ZFY, GPR75, TXK, PIAS1, ZBTB3, TEP1, MUC5B, PRELID3A, INHA, STRN, GABRA6, ASB13, ICOS, PIGZ, DKK2, ZNF780B, ADGRE3,
PRDM9, ITK, LECT2, NGFR, PDC, H4C6, DPM1, SLC26A3, PCDHB3, LHCGR, HYAL4, VEGFD, PCSK6, SLC17A2, GJA3, SLC22A2, SERPINA7, ANKRD34C, RGS7, CLSTN2, LOC644450, KCNH1, SEZ6L, NCF2, SMA4,
TEX13B, TBC1D30, ARL15, DEPP1, LINC00574, OXR1, SERPINI2, GPR6, OR2B2, CX3CR1, DEFA6, PELI2, DNAI2, GYS2, FRS3, SERPINB4, CYP4F3, FAM169A, DLX5, H3C7, RIMS1, ADAM7, CXCL10, FAM174B, GOLGA6A,
COL15A1, SLC9A7, MRPL41, PPP2R5D, SLITRK2, SLC9A2, INPP4B, MTTP, CDSN, RNASE6, H4C5, WFDC1, FETUB, CCL24, SSX7, LHX6, LEP, RAD21, KCNK12, TLR7, ESRRB, SULT1C2, CD160, ZNF721, SRSF11,
CACNB2, CPEB3, ZNF137P, SOSTDC1, TAF6L, LARS1, GIN1, MMP1, SEMG1, KDM5D, PCDHA6, MACF1, DDX25, SBSPON, MSH4, TAS2R3, ATP8B4, MEIS1, BMP8B, BRINP2, TMEM100, DNAJC28, SLC15A2, CERNA1, TGFBR1,
KCNMB2, KIR2DL4, ARHGAP19, ONECUT1, AQP4, OPRK1, PPBPP2, C9, SELENBP1, H1-3, PEX5L, TACR1, KLHL29, TNK2, TRDV3, TPM4, FKRP, ALX3, AMPD1, TG, CHRNA9, IFNA6, UBA2, ARPP21, ZNF287,
SLC66A2, NR5A1, KLKB1, FCRL2, EMILIN1, HAO1, CEBPA, TCF21, NEFH, SLC22A11, HLA-DRB4, SERHL2, PLCH1, CD101, ZNF492, KRT33B, ZFP2, DKFZP434C153, THBS2, ADGRA2, NR5A2, RUFY2, H6PD, METTL2B, ACR,
TPH1, LGI1, MAML3, WNT11, PDE6B, PKD2L1, PFDN4, RBL1, LINC00597, ROS1, NRIP2, STMN2, SLC6A1, ALMS1, ASPN, RIT2, MTMR10, PRKCB, C4BPA, SYNPO2L, IL11RA, DUSP4, LHX2, POU2AF1, DNAI7,
MEOX1, ULK4, TRH, LRP1B, RARS2, KISS1, CXCR6, ITGBL1, LRIT1, EHF, CDADC1, CTAGE11P, NEUROG2, SLC45A2, COL3A1, ANKRD1, NRXN2, SEC14L2, TNFRSF25, ITGB8, ACKR5, ANGPT1, ZNF460, RALY, OR11A1,
ZNF589, TMPRSS3, MAGEA8, RASA3, ABCA6, SEC14L5, RAB9BP1, FCER1A, MINAR1, ADAMTSL4, GRAMD1C, NEUROD1, FPGT, BFSP2, IL12RB2, CYP2U1, TUBA8, FAM13C, ELP1, AZI2, PTPRC, AGO2, GMFG, CFAP45, RALYL,
DOP1A, PDPN, ZMYND10, ADH7, PNLIP, ZNF135, SLC30A10, IFNG, H3C3, BRS3, CCL20, MS4A3, PIN4, CA10, ADIRF, SPI1, GPC3, HNF4A, CYP2C18, CYP4A11, BRAF, LAGE3, COLEC12, DELE1, GRAP2,
CHI3L2, ZNF665, CEP41, SCN7A, PARD6B, CDH22, MTA2, IL25, SPRR3, SOX2, F9, ZNF225, AGTR1, HTATSF1, ALX4, ERN1, CTSG, SETMAR, RPL15, CACNG3, TYW2, GDF9, PGM5, TCP10L3, PTGS2,
GRTP1, FOXC1, ADCY8, SLC28A3, DNASE2B, SAYSD1, RIBC2, TRPV4, EBF2, CERS4, LPAL2, MYB, RANBP17, BTBD18, PDE3A, STAB2, SEC14L3, ERG, SLC19A4P, TEX12, CT62, ALDOC, SMPD3, HCG9, LOC100506571,
DAAM2, LDLRAP1, IGSF9B, ADAMTS20, GRK6, CLDN4, PIM1, CCDC57, YOD1, CD93, AQP7, PLA2G7, OMD, PLPPR3, DDI2, IZUMO4, NLGN4Y, CACNA1B, MC4R, LY9, FOXN2, DLG2, PLCL1, SERPINB13, ERICH1,
GRIK2, KYAT3, PARM1, RPL30, CDH7, ZNF639, GUCY2F, OR1A2, FLT3LG, CD69, LTF, PRKG1, ATXN3L, CCDC85B, PSPN, IKZF2, TRPM3, DPT, COL19A1, SNX4, TYROBP, SP2, CLDN18, FAM153A, USP9Y,
CYP3A43, UBE2V2, KIAA0408, KCNA2, EPPIN, NPY2R, NPY, IAPP, MYBPC1, PSD, F13B, FCAR, ACKR3, GABRP, PRMT8, H2BC11, GABRB1, ZBED5, PDX1, INSL3, JAK2, BTN2A3P, KCND2, KRTAP1-3, CCDC88C,
SLC35E2A, TMOD2, DMRT1, TRA2B, RPL10L, CTNNA3, GABRB2, ZNF204P, DCX, DMAC2L, RABGGTB, LEF1, HGF, DIS3, CD52, KCNV2, CA5B, UGT2B4, ZNF804A, GNL3LP1, R3HCC1L, FAM168A, RPRM, OR7A17, SLC6A14,
CD34, KLHL11, MATN1, OGFOD3, TPSAB1, RNASE1, ZPBP, ELP6, MS4A12, B4GALT4, MAGOH2P, DCXR, FMO5, DNTT, LRP3, APOF, BMP6, TNFRSF1B, ZNF614, KCNJ3, RAB27B, CCDC69, LLPH, CEP97, WDR76,
APOH, CELA2A, OGG1, IL17RB, JRK, GLMN, GALR1, OR10H1, FOLH1B, IL1RN, HEPH, TTC22, TRIM9, PRDM16, EMC2, OR2H1, CSHL1, IQGAP2, SLC4A10, NYNRIN, ZXDC, KCNAB3, ZNF814, CYP4A22, TRPC6,
MMP13, MTERF3, NMNAT2, EIF2B3, BPESC1, ZNF556, KDM4C, TDO2, RAB30, CD3D, NDNF, RERGL, MAGEL2, MAG, NR2F1, GJA9, ZFP30, CCDC144A, TNNI1, LENEP, SLC6A20, ARHGAP32, CRYBA1, KDM7A, NUDT7,
ASAP1-IT1, LRRC14, CXCL14, ERGIC3, CYTL1, B3GALT1, TNP2, IKZF4, TBX6, TIE1, SLC4A7, LOC1720, MED18, P2RY14, RAE1, TXNDC15, CCKBR, MADCAM1, ASTN1, HOXD1, FEM1B, CSN3, SLC27A6, SSX3, MGAM,
LOC100287387, CA5BP1, RAD1, PCSK1, PER2, IQCH, MEP1B, BMP10, KCNJ13, BCL11B, RARRES1, CTAGE1, VEZT, KIZ, SULT4A1, PPP3CC, PDK4, GRIA2, TH, TMSB15A, GRM5, KLHL41, DCAF4, IL6R, NPHP1
